# Stem cell, Bone marrow, Leukemia

Organism: Mus musculus
Source: CellMarker 2.0
Tissue: Bone marrow
Condition: Leukemia

Marker genes (1):
- Grem1 (gremlin 1, DAN family BMP antagonist): experiment (PMID 31130381)

Cell Ontology: CL:0000034
Papers: A cellular taxonomy of the bone marrow stroma in homeostasis and leukemia. Cell 2019 (PMID 31130381)
